# NCIH727

Organism: Homo sapiens
Source: Harmonizome dataset CCLE Cell Line Gene Mutation Profiles
Set type: cell line
Association: gene-cell line associations by mutation of gene in cell line
Measurement: gene mutation by hybrid capture sequencing

disease: carcinoid (Cell Line Ontology, CLO_0008111)

Genes (121):
- AAK1 (AP2 associated kinase 1)
- ACSL6 (acyl-CoA synthetase long chain family member 6)
- ADAM10 (ADAM metallopeptidase domain 10)
- ADAM17 (ADAM metallopeptidase domain 17)
- ADAM28 (ADAM metallopeptidase domain 28)
- ADCK1 (aarF domain containing kinase 1)
- ADGRG4 (adhesion G protein-coupled receptor G4)
- AKAP9 (A-kinase anchoring protein 9)
- ANAPC5 (anaphase promoting complex subunit 5)
- ARAF (A-Raf proto-oncogene, serine/threonine kinase)
- BMX (BMX non-receptor tyrosine kinase)
- BRCA1 (BRCA1 DNA repair associated)
- BRD4 (bromodomain containing 4)
- CACNB2 (calcium voltage-gated channel auxiliary subunit beta 2)
- CAMK2D (calcium/calmodulin dependent protein kinase II delta)
- CDC42 (cell division cycle 42)
- CDC73 (cell division cycle 73)
- CDKL3 (cyclin dependent kinase like 3)
- CHD9 (chromodomain helicase DNA binding protein 9)
- CLTCL1 (clathrin heavy chain like 1)
- CNTRL (centriolin)
- COL1A1 (collagen type I alpha 1 chain)
- COL3A1 (collagen type III alpha 1 chain)
- CREB3L2 (cAMP responsive element binding protein 3 like 2)
- CRYBG1 (crystallin beta-gamma domain containing 1)
- CSMD3 (CUB and Sushi multiple domains 3)
- CTNNA2 (catenin alpha 2)
- CXCL12 (C-X-C motif chemokine ligand 12)
- DACH1 (dachshund family transcription factor 1)
- DGKB (diacylglycerol kinase beta)
- DLL4 (delta like canonical Notch ligand 4)
- DYRK1A (dual specificity tyrosine phosphorylation regulated kinase 1A)
- EIF4E (eukaryotic translation initiation factor 4E)
- EPHA3 (EPH receptor A3)
- ERBB4 (erb-b2 receptor tyrosine kinase 4)
- FBN1 (fibrillin 1)
- FBN2 (fibrillin 2)
- FCRL4 (Fc receptor like 4)
- FGFR3 (fibroblast growth factor receptor 3)
- FLI1 (Fli-1 proto-oncogene, ETS transcription factor)
- FN1 (fibronectin 1)
- FRK (fyn related Src family tyrosine kinase)
- GAS7 (growth arrest specific 7)
- GCNT2 (glucosaminyl (N-acetyl) transferase 2 (I blood group))
- GHR (growth hormone receptor)
- GLI1 (GLI family zinc finger 1)
- GRIA3 (glutamate ionotropic receptor AMPA type subunit 3)
- GUCY2C (guanylate cyclase 2C)
- HGF (hepatocyte growth factor)
- HNF1A (HNF1 homeobox A)
- HNRNPH1 (heterogeneous nuclear ribonucleoprotein H1)
- IDH2 (isocitrate dehydrogenase (NADP(+)) 2)
- ILK (integrin linked kinase)
- INHBA (inhibin subunit beta A)
- ITPR2 (inositol 1,4,5-trisphosphate receptor type 2)
- JAG1 (jagged canonical Notch ligand 1)
- KDM5A (lysine demethylase 5A)
- KLK7 (kallikrein related peptidase 7)
- KRAS (KRas proto-oncogene, GTPase)
- LAMA1 (laminin subunit alpha 1)
- LETM2 (leucine zipper and EF-hand containing transmembrane protein 2)
- LRP1B (LDL receptor related protein 1B)
- LRRC7 (leucine rich repeat containing 7)
- MAML3 (mastermind like transcriptional coactivator 3)
- MAP2K3 (mitogen-activated protein kinase kinase 3)
- MAP2K5 (mitogen-activated protein kinase kinase 5)
- MAP3K1 (mitogen-activated protein kinase kinase kinase 1)
- MAP3K14 (mitogen-activated protein kinase kinase kinase 14)
- MAP3K20 (mitogen-activated protein kinase kinase kinase 20)
- MAST4 (microtubule associated serine/threonine kinase family member 4)
- MAX (MYC associated transcriptional regulator X)
- MCM3AP-AS1 (MCM3AP antisense RNA 1)
- MLH1 (mutL homolog 1)
- MMP8 (matrix metallopeptidase 8)
- MTUS2 (microtubule associated scaffold protein 2)
- MYBL2 (MYB proto-oncogene like 2)
- MYO3A (myosin IIIA)
- NCAM1 (neural cell adhesion molecule 1)
- NCOA3 (nuclear receptor coactivator 3)
- NEK3 (NIMA related kinase 3)
- NEK7 (NIMA related kinase 7)
- NOTCH1 (notch receptor 1)
- NOTCH4 (notch receptor 4)
- NPM1 (nucleophosmin 1)
- NR1H2 (nuclear receptor subfamily 1 group H member 2)
- NUP214 (nucleoporin 214)
- OBSCN (obscurin, cytoskeletal calmodulin and titin-interacting RhoGEF)
- PDE4DIP (phosphodiesterase 4D interacting protein)
- PKDCC (protein kinase domain containing, cytoplasmic)
- POMK (protein O-mannose kinase)
- PPP1R3A (protein phosphatase 1 regulatory subunit 3A)
- PRKACA (protein kinase cAMP-activated catalytic subunit alpha)
- PRKDC (protein kinase, DNA-activated, catalytic subunit)
- PTPN22 (protein tyrosine phosphatase non-receptor type 22)
- RALGDS (ral guanine nucleotide dissociation stimulator)
- RBL1 (RB transcriptional corepressor like 1)
- RECQL4 (RecQ like helicase 4)
- RGS22 (regulator of G protein signaling 22)
- ROBO1 (roundabout guidance receptor 1)
- RPS6KL1 (ribosomal protein S6 kinase like 1)
- RUNX2 (RUNX family transcription factor 2)
- SNRK (SNF related kinase)
- SPEG (striated muscle enriched protein kinase)
- STAC2 (SH3 and cysteine rich domain 2)
- STK31 (serine/threonine kinase 31)
- TAOK2 (TAO kinase 2)
- TBCK (TBC1 domain containing kinase)
- TEC (tec protein tyrosine kinase)
- TIE1 (tyrosine kinase with immunoglobulin like and EGF like domains 1)
- TLK1 (tousled like kinase 1)
- TMEM123 (transmembrane protein 123)
- TNFRSF4 (TNF receptor superfamily member 4)
- TNRC6B (trinucleotide repeat containing adaptor 6B)
- TP53 (tumor protein p53)
- TRPM6 (transient receptor potential cation channel subfamily M member 6)
- TTN (titin)
- TXK (TXK tyrosine kinase)
- UNC79 (unc-79 subunit of NALCN channel complex)
- VAV1 (vav guanine nucleotide exchange factor 1)
- VEGFC (vascular endothelial growth factor C)
- WNK2 (WNK lysine deficient protein kinase 2)
